regulation of motor neuron migration (GO:1905483)
Caenorhabditis elegans, WormEnrichr library GO Biological Process GeneRIF Predicted zscore

Set type: genes predicted for the term from their co-expression with genes already linked to it

Genes (200):
nrd-1, csb-1, saps-1, R09F10.3, gei-4, rfc-3, jmjd-2, sftb-2, cyb-1, inx-3, knl-3, mnp-1, mig-14, tbb-1, T05A12.4, pqn-21, kle-2, eak-7, swsn-6, sam-4, pqe-1, hil-3, wrm-1, sas-6, lin-53,
F59E12.9, sap-49, let-526, phf-10, mom-5, unc-84, isw-1, his-72, jhdm-1, nfyb-1, smg-6, mrg-1, F25H2.4, chd-7, mig-5, hmg-1.1, zyg-1, nono-1, dscc-1, daf-1, hsf-1, cks-1, hrpr-1, cdc-25.2, pola-1,
sup-17, ulp-2, smc-3, efn-4, top-2, lsy-22, mek-1, mcd-1, swsn-2.2, brc-1, mix-1, hel-1, ced-9, npp-18, syx-6, cnt-2, rbm-7, cyk-4, Y57G11C.3, bet-1, pygo-1, Y42H9AR.4, pop-1, sex-1, lin-54,
sys-1, zen-4, C02F5.13, gex-2, K04C1.2, dsh-2, hmr-1, rsp-4, csc-1, K04G7.1, lin-15B, set-21, sur-2, efl-1, lido-9, ceh-38, adr-1, cls-3, sdc-1, rsp-2, F13C5.2, citk-1, dpff-1, bet-2, hrpf-2,
F32D1.7, attf-2, chdp-1, unc-71, hrpa-1, swsn-7, Y37E11AM.2, Y39G8B.2, lin-65, rif-1.1, F11A10.5, F54D5.5, emb-5, C05D9.7, htz-1, cyd-1, smu-2, mog-3, nova-1, spat-3, sop-2, rsp-6, hcp-6, cdt-1, pbrm-1,
F53H1.4, cec-8, grld-1, plk-1, rsp-8, F44F1.6, ani-1, mab-20, scc-1, dpy-22, pig-1, icp-1, cht-1, swsn-1, R07E4.5, crn-1, ctr-9, top-1, K03H1.7, chd-3, tiar-1, F33H2.3, fbxc-51, cpsf-4, scc-3,
npp-2, cfim-1, cdc-14, rnp-1, tam-1, tres-1, arrd-1, rha-1, F09C8.2, alg-2, pcmd-1, baz-2, C50F2.2, swsn-4, H14E04.2, ing-3, chk-1, psf-3, clsp-1, swsn-3, let-418, T18D3.1, K05C4.7, cbp-1, ced-4,
Y4C6B.1, ccep-97, ekl-4, Y48G10A.2, smrd-1, dpy-27, T26C12.3, dpy-26, let-607, Y17G7B.18, cdl-1, sop-3, ceh-86, E02D9.1, acin-1, thoc-2, mbk-2, pqn-59, aho-3, C52B9.8, asd-1, act-2, mes-4, pal-1, ccr-4
